# Sucrase-Isomaltase Deficiency

Organism: Mus musculus
Source: PathWhiz, Enrichment Map gene sets
Note: members projected from human orthologs

Genes (11):
Agl, Amy2a5, Gck, Gpi1, Gusb, Hk2, Pgm2l1, Pygl, Ugdh, Ugp2, Ugt2b1

Identifier: PW122101
